Organism: Homo sapiens
Source: ChEA3 tissue library, liver
Content: genes co-expressed with the factor in samples of this tissue

Co-expressed genes (300):
ABCB5, C12orf57, IGLV3-4, RP11-616L12.4, RP5-1119A7.11, PGAM1P11, RP1-191J18.65, UBE2NP1, RP1-261G23.4, DDX6P2, SEPHS2P1, AC003002.4, WDR74, TRAV38-1, RP13-926M18.1, ZKSCAN7P1, SKA2P1, UST, PNLIP, ARPC3P2, HSPE1P8, ALOX12P1, AD000671.6, NACAP2, RP3-477O4.5,
H4C9, RP11-392P7.1, H3C6, H4C1, H4C2, RP11-181C21.4, RPS7P12, RTL1, GNAT2, RANBP1, CTD-2290P7.1, CTD-2515H24.1, NHLRC4, RP11-457K10.2, RP11-253M7.3, BNIP3P16, C10orf62, RP11-108O10.8, CLEC6A, HSPE1P27, NDUFAF4P4, TMEM107, RPL34P6, FAM86GP, RP11-241J12.1,
ADCY9, ENTR1P2, U91328.2, HNRNPKP1, C2CD4B, H2AC25, HNRNPA1P13, RP11-701H24.9, PHB2, FSCN1P1, AMY2A, H2BC6, AL590762.11, FAM74A3, MRPL37P1, AC004386.4, CFAP276, C19orf44, UBAP2, NOP58, DNAJB12, SNHG32, RP11-551L14.7, MPRIPP1, GHSR,
CCDC134, BLTP3A, SLC9B1, TRO, LDHAL6FP, RP11-1212A22.7, EIF4A2, RP11-805F19.4, PMS2P2, RP11-832N8.1, PNPT1P1, RP11-432B6.3, CSKMT, AC007899.3, H3C8, COG8, CCAR1, RP11-318C24.1, TMCO2, HNRNPA1P41, UBTFL11, RP11-540D14.8, CTD-2006C1.13, NUTM2HP, ZNF324B,
RPL7AP65, SCAND3, TAF1D, GNL3, WBP1, NOP56, RPL17, RPL26P30, H2BC12L, RP11-345I18.4, GNAT1, GAS2L1P1, SNHG33, RBM14-RBM4, SETP5, MAGED4, NPM1P14, H4C16, CLC, H2BC7, H4C15, CCNL1, RP11-154D6.2, COX7C, H2BC18,
SDR42E2, CH17-270A2.2, VPS26BP1, RPL14P1, H2BC8, RPS2P45, FAM86KP, RP11-831H9.11, H2BC15, TMEM151B, AURKB, RPS18P12, OLIG1, DDX39B, RMND5B, IRF3, FSD2, AC127070.1, HINT3, PCNX2, NDUFS7, RP11-455G16.1, RP11-514O12.4, H2BC26, H4C11,
H4C8, ZNF75A, AC006116.13, HAUS6P1, RPL7P47, CDC5L, GUSBP9, TMC5, HNRNPA1P6, MYOG, RPL3, AL021546.6, ASZ1, ACSBG2, CTC1, KRT8P26, DKC1, RACK1, CD46P1, H3C11, SLU7, RPL9P32, AC138649.1, RP11-548K23.11, PPM1N,
RP11-529H22.1, RIPPLY3, H4C3, SNURF, RBMX, H2AC8, GDI2P2, RPL21, LLNLF-187D8.1, IFIT1B, IFT57, GRIA4, BCDIN3D, GBP1P1, RPL21P134, H4C5, ADGRF3, RNASEH2B, RP11-3J10.7, CTD-2319I12.10, RPL32, SAMD13, MTHFD2P1, VPREB3, RP11-354K4.1,
FCGR2A, CDKL1, ZNF652, RP11-767L7.1, RPL23A, CACNA1A, ARL13A, SENP2, ETV2, RP5-874C20.8, KB-1183D5.16, DCLRE1C, RP11-262M14.2, MRPL57P7, SOCS5P4, COL11A2P1, OR5P2, RP11-43P5.1, CNR2, RPL22L1, ZNF688, EFR3B, RP11-98L5.5, RPS23P3, DAP3P2,
PLAG1, RP11-10L12.2, OR7E55P, RP11-480O10.2, ARHGAP44, COX6B1P3, KIF3B, ZRSR2, RPS29, RP11-221H10.2, RP11-124L9.1, DCUN1D3, ZNF566, RP11-509P12.1, GPR85, ZNF638, GDPGP1, CYB5D2, MIX23P1, C4orf51, HMGB3P17, SEPTIN7P9, LNP1, CD3G, TRIM41,
MAB21L1, ADRB1, IBA57, BUB1, OR7E24, AKIRIN1P2, KB-1592A4.16, RP11-302M6.4, USF1, NLRP14, ADH5P2, ZNF285CP, CBLIF, CEP83, CDH7, LRRC37A, OR8D4, NEK8, ALG14, FABP2, FERRY3, ZNF70, ELAVL3, MRPL9P1, KXD1,
EPM2A, AC091493.1, AC002542.2, CTA-351J1.1, UBE4B, S100G, H3C15, H3C14, H2BP2, LRRTM4, CLN8, ZNF680, G6PC2, AC009245.3, TP53TG5, TOX4, H1-12P, CH17-140K24.5, HMGN1P14, FASTKD4, TRIM72, RP11-146N23.1, ZNF333, H3C1, RP11-112L18.1

Transcription factor: DBP (D-box binding PAR bZIP transcription factor)
